# refractory plasma cell neoplasm

Organism: Homo sapiens
Source: Enrichr library DisGeNET
Set type: genes associated with a disease
Resource: https://www.disgenet.org

Genes (12):
- ABCC1 (ATP binding cassette subfamily C member 1 (ABCC1 blood group))
- ATN1 (atrophin 1)
- BBC3 (BCL2 binding component 3)
- BCL2 (BCL2 apoptosis regulator)
- HDAC6 (histone deacetylase 6)
- HIF1A (hypoxia inducible factor 1 subunit alpha)
- HSPA5 (heat shock protein family A (Hsp70) member 5)
- MCL1 (MCL1 apoptosis regulator, BCL2 family member)
- MIR221 (microRNA 221)
- MTHFR (methylenetetrahydrofolate reductase)
- SLC5A5 (solute carrier family 5 member 5)
- TNF (tumor necrosis factor)
